Organism: Homo sapiens
Source: ChEA3, ARCHS4 co-expression library
Content: the 300 genes whose expression follows the factor's most closely across public RNA-seq samples

Co-expressed genes (300):
MAP6, CLIP3, SLC22A17, GDI1, APLP1, DTX3, CTXN1, MAPK8IP1, MAPT, LRRC4B, TMEM59L, PALM, APBB1, STMN3, APC2, NRXN2, SV2A, SEPTIN3, B3GAT1, BRSK1, BRSK2, JPH4, KIF5C, NDRG4, PRRT2,
SCAMP5, KNDC1, REEP2, NYAP1, KIF1A, CNIH2, NCAM1, KCNQ2, GNAO1, RAB6B, MAPK8IP2, RUNDC3A, ELAVL3, CACNG7, LINGO1, ENO2, SYT11, RAB3A, LMTK3, FAM131B, SRCIN1, ADGRB2, STXBP1, ATCAY, GABBR1,
CELF3, PIANP, ADGRL1, SYN1, THRA, ARNT2, PNMA8A, CADM4, DLG4, CELF5, DNM1, CEND1, TPPP, SEZ6L2, SYP, RPS15AP38, CNTFR, RIMS3, VAMP2, NLGN2, CTNND2, STMN4, PSD, FAIM2, FAM219A,
RGMA, CA11, SHC2, KIF5A, EPB41L1, ARHGEF9, MAPRE3, NDN, GDF1, ATP1A3, MAGED4B, DUSP8, PNMA8B, CALY, UCHL1, CTNNA2, LY6H, ARHGEF4, NFASC, JPH3, CLSTN3, DNAJB2, SULT4A1, SLC8A2, DPYSL4,
KIF3C, GRIK5, KCNJ9, DIRAS1, MGAT3, EFS, PHYHIP, ZIC1, B4GALNT4, STX1B, CADM3, OLFM1, FXYD6, SYNGR1, MAPK8IP3, CASTOR3P, NMNAT2, ADGRB1, TUBB2B, TTBK1, LHX2, INA, TMEM130, SYT5, PRR36,
GPC2, SNCB, TTC3, FAM171A2, NDRG2, CDK5R2, HPCAL4, ABAT, MEGF8, VSTM2L, FBXL16, CAMK2B, GPR162, APBA2, AGAP1, PDZD4, ASPNAT, PTPRN2, SNPH, ATP1B2, PACSIN1, DCLK2, TMEM151A, HSD11B1L, CPLX1,
MAP1A, ARHGAP33, IQSEC3, DDR1, NCDN, FEZ1, MCF2L, B4GAT1, PPP2R5B, PTOV1, PSD2, DPYSL5, SLC17A7, ARVCF, PLEKHB1, NSG2, TMEM151B, BSN, NACAD, NPTXR, GRIN1, GTF2IP1, CRTC1, PKD1, CLSTN1,
LGI3, TAFA5, DDAH2, KCNJ4, PTPN5, NGRN, TCAF1, SSBP3, SLC12A5, TTC9B, SVOP, ATP9A, SCN3B, NOVA1, EVI5L, DPYSL3, ATP6V0E2, RBFOX3, TAGLN3, GPM6A, GAP43, ANO8, SGSM2, DOCK3, CRB2,
MTURN, MAP1B, PRKCG, OLFM2, ACAP3, PNCK, TOM1L2, PACS2, PNMA2, SEPTIN5, RPH3A, CPLX2, LYNX1, SNAP91, PPP2R2C, UNC13A, CORO2B, BAIAP3, APBA1, ENHO, CDK5R1, TMEM8B, POU3F3, TUBB2A, PAQR6,
KCNN1, KIF1B, CAMK2A, CRMP1, UNC5A, RGS11, TUBA1A, ZNF358, GPR173, CAMK2N1, LSAMP, DENND6B, USP11, FAM131A, PRKAR1B, SYNGR3, ABCA2, BAALC, GPRC5B, CHST1, NRBP2, PGBD5, ATP6V0A1, PPFIA3, NPDC1,
NCS1, MARCKSL1, SCN2B, MAP2, SOX2, MAP3K10, SLC6A17, SLC25A23, GABRD, MTSS2, ATP1A2, BEX1, RTN1, CERS1, P4HTM, NAPB, CPT1C, METRN, SYNGAP1, CSPG5, SHC3, DLGAP1, WASF3, ATP2B3, MAPK4,
SMIM10L2A, FZD3, CALM3, CNTNAP1, TTYH1, PPFIA4, RUFY3, CIRBP, RND2, TCEAL2, NDFIP1, CAMKV, NISCH, TUBB4A, SBK1, ARHGDIG, MATCAP1, LRRN2, PHF24, GALNT17, IDS, GDAP1L1, RTL8C, RBFOX1, NAT14

Transcription factor: ZSCAN18 (zinc finger and SCAN domain containing 18)
